Disease: Systemic Autoinflammatory Disease with Vasculitis
Species: Homo sapiens
Database: Rat Genome Database disease ontology annotations
Description: An autosomal dominant disorder that manifests soon after birth with features such as purpuric skin rash, fever, hepatosplenomegaly, and elevated C-reactive protein (CRP). Caused by heterozygous mutation in the LYN gene on chromosome 8q13.
Identifier: DOID:9000447
Synonyms: LAVLI syndrome; SAIDV
Parent terms: is a vasculitis; is a Hereditary Autoinflammatory Diseases
Evidence codes: IAGP association of genotype and phenotype

Genes annotated directly (1):
- LYN (LYN proto-oncogene, Src family tyrosine kinase): IAGP from ClinVar; IAGP from OMIM; IAGP from ClinVar PMID:25741868; 1 more
